# tRNA-type intron splice site recognition and cleavage

Organism: Danio rerio
Source: Gene Ontology annotations
Aspect: biological process
Evidence codes: IEA electronic annotation

RNA processing that begins when the tertiary structure of a tRNA type intron is recognized, and ends when the endonucleolytic cleavage of the RNA at both the 5' and 3' splice sites occurs.

Genes annotated directly (1):
- tsen34 (TSEN34 tRNA splicing endonuclease subunit): involved in, IEA

Identifier: GO:0000379
Parent terms: is a RNA processing; part of tRNA splicing, via endonucleolytic cleavage and ligation
